Organism: Homo sapiens
Source: Harmonizome dataset GO Biological Process Annotations 2025
Set type: biological process
Association: gene-biological process associations from curated gene annotations
Measurement: association by literature curation

Genes (8):
- SLC12A5 (solute carrier family 12 member 5)
- AQP5 (aquaporin 5)
- CAB39 (calcium binding protein 39)
- SLC4A11 (solute carrier family 4 member 11)
- SLC12A6 (solute carrier family 12 member 6)
- MYLK (myosin light chain kinase)
- STK39 (serine/threonine kinase 39)
- TRPV4 (transient receptor potential cation channel subfamily V member 4)

Gene set: hypotonic response
Any process that results in a change in state or activity of a cell or an organism (in terms of movement, secretion, enzyme production, gene expression, etc.) as a result of detection of, or exposure to, a hypotonic environment, i.e. an environment with a lower concentration of solutes than the organism or cell. (Gene Ontology, GO_0006971)
Link: http://amigo.geneontology.org/amigo/term/GO:0006971
